# Pneumococcal Infections

Organism: Homo sapiens
Source: Rat Genome Database disease ontology annotations
Evidence codes: EXP inferred from experiment; IAGP association of genotype and phenotype; IDA direct assay; ISO sequence orthology

Infections with bacteria of the species STREPTOCOCCUS PNEUMONIAE.

Genes annotated directly (6):
- NFKBIA (NFKB inhibitor alpha): susceptibility, IAGP PMID:17463416; IAGP PMID:29407193
- TLR9 (toll like receptor 9): ISO PMID:17004992
- CFH (complement factor H): ISO PMID:26802141 | exacerbates, IDA PMID:26802141
- IL27 (interleukin 27): ISO PMID:24408967
- TIRAP (TIR domain containing adaptor protein): EXP from CTD PMID:17322885
- IL17A (interleukin 17A): susceptibility, IAGP PMID:20437253

Further genes annotated to more specific terms (54):
- ADAM17 (ADAM metallopeptidase domain 17)
- AICDA (activation induced cytidine deaminase)
- ALOX5 (arachidonate 5-lipoxygenase)
- AQP4 (aquaporin 4)
- ATM (ATM serine/threonine kinase)
- BTK (Bruton tyrosine kinase)
- C3 (complement C3)
- C5 (complement C5)
- CAMP (cathelicidin antimicrobial peptide)
- CCL5 (C-C motif chemokine ligand 5)
- CD14 (CD14 molecule)
- CHI3L1 (chitinase 3 like 1)
- CRHR1 (corticotropin releasing hormone receptor 1)
- CRHR2 (corticotropin releasing hormone receptor 2)
- CRP (C-reactive protein)
- CXCL1 (C-X-C motif chemokine ligand 1)
- CXCL8 (C-X-C motif chemokine ligand 8)
- CXCL9 (C-X-C motif chemokine ligand 9)
- CYSLTR1 (cysteinyl leukotriene receptor 1)
- CYSLTR2 (cysteinyl leukotriene receptor 2)
- DEFB4A (defensin beta 4A)
- HMOX1 (heme oxygenase 1)
- HP (haptoglobin)
- IDO1 (indoleamine 2,3-dioxygenase 1)
- IL15 (interleukin 15)
- IL15RA (interleukin 15 receptor subunit alpha)
- IL18 (interleukin 18)
- IL6 (interleukin 6)
- IRAK4 (interleukin 1 receptor associated kinase 4)
- LEP (leptin)
- LEPR (leptin receptor)
- LGALS3 (galectin 3)
- LGALS9 (galectin 9)
- LGALS9C (galectin 9C)
- MAPK1 (mitogen-activated protein kinase 1)
- MAPK3 (mitogen-activated protein kinase 3)
- MARCO (macrophage receptor with collagenous structure)
- MASP2 (MBL associated serine protease 2)
- MBL2 (mannose binding lectin 2)
- MMP2 (matrix metallopeptidase 2)
- MMP9 (matrix metallopeptidase 9)
- NOD2 (nucleotide binding oligomerization domain containing 2)
- NOS2 (nitric oxide synthase 2)
- NTRK2 (neurotrophic receptor tyrosine kinase 2)
- PTEN (phosphatase and tensin homolog)
- RELA (RELA proto-oncogene, NF-kB subunit)
- SERPING1 (serpin family G member 1)
- SFTPD (surfactant protein D)
- SIRT1 (sirtuin 1)
- STING1 (stimulator of interferon response cGAMP interactor 1)
- TLR2 (toll like receptor 2)
- TLR4 (toll like receptor 4)
- TNF (tumor necrosis factor)
- TREM1 (triggering receptor expressed on myeloid cells 1)

Identifier: DOID:9000989
Synonyms: Pneumococcal Infection; Streptococcus pneumoniae Infection; Streptococcus pneumoniae Infections
Parent terms: is a Streptococcal Infections
Child terms with annotated genes: Pneumococcal Meningitis (24); Pneumococcal Pneumonia (36)
